# psoriasis 15

Organism: Xenopus laevis
Source: Alliance of Genome Resources disease annotations
Evidence codes: IEA electronic annotation

A psoriasis characterized by pustular psoriasis that has material basis in heterozygous mutation in the AP1S3 gene on chromosome 2q36.1.

Associated genes (2):
- ap1s3.L (adaptor related protein complex 1 subunit sigma 3 L homeolog): implicated via orthology, IEA based on AP1S3 (Hsa)
- ap1s3.S (adaptor related protein complex 1 subunit sigma 3 S homeolog): implicated via orthology, IEA based on AP1S3 (Hsa)

Identifier: DOID:0111281
Synonyms: AP1S3-RELATED CONDITION; PSORS15
Parent terms: is a psoriasis
